early endosome lumen
Caenorhabditis elegans, Gene Ontology annotations

The volume enclosed by the membrane of an early endosome.

Identifier: GO:0031905
Parent terms: is a endosome lumen; part of early endosome
Aspect: cellular component
Evidence codes: IDA direct assay

Genes annotated directly (2):
- sorf-1 (Suppressor of organelle fusion 1): located in, IDA PMID:26783301
- sorf-2 (Suppressor of organelle fusion 2): located in, IDA PMID:26783301

Complexes and other annotated entities (1):
- Sorf-1-Sorf-2 complex: located in, IDA PMID:26783301
